renal glycosuria
Mus musculus, Rat Genome Database disease ontology annotations

A renal tubular transport disease characterized by decreased renal tubular resorption of glucose from the urine in the absence of hyperglycemia and other signs of tubular dysfunction.

Identifier: DOID:9432
Synonyms: GLYS; GLYS1; renal diabetes; renal glucosuria
Parent terms: is a renal tubular transport disease; is a Glycosuria
Child terms with annotated genes: cataract 47 (1); familial renal glucosuria (2)
Evidence codes: IAGP association of genotype and phenotype; ISO sequence orthology

Genes annotated directly (3):
- Hnrnpf (heterogeneous nuclear ribonucleoprotein F): IAGP from MouseDO
- Slc5a1 (solute carrier family 5 (sodium/glucose cotransporter), member 1): ISO from ClinVar PMID:25741868
- Slc5a2 (solute carrier family 5 (sodium/glucose cotransporter), member 2): ISO PMID:12436245; ISO from CTD PMID:14614622; ISO PMID:14614622; 1 more

Further genes annotated to more specific terms (2):
Slitrk2, Slc16a12
